Curated Gene Ontology annotations of one organism
Evidence codes: EXP inferred from experiment

L-lactate oxidase activity (molecular function, GO:0120572)
- Q44467 (L-lactate oxidase): enables, EXP PMID:27302031; enables, EXP PMID:8589073; enables, EXP PMID:25423902

Organism: Aerococcus viridans ATCC 11563 = CCUG 4311
